Organism: Mus musculus
Source: Rat Genome Database disease ontology annotations
Further genes annotated only to more specific terms: 7103
Evidence codes: EXP inferred from experiment; IAGP association of genotype and phenotype; IEP expression pattern; IMP mutant phenotype; ISO sequence orthology

Genes annotated directly (177):
- Egf (epidermal growth factor): ISO from CTD PMID:21865292
- Cdkn1a: ISO from CTD PMID:16968891
- Cd40lg (CD40 ligand): treatment, IMP PMID:12969144
- Agtr1a: EXP from CTD PMID:9596920; ISO from CTD PMID:15213268
- Sv2b: ISO from CTD PMID:16943307
- Mki67: ISO PMID:22017545
- Ccl2: ISO PMID:15882261
- Mir30d: ISO from CTD PMID:31697999
- Havcr1: ISO from CTD PMID:19349640 | disease progression, ISO PMID:23547217
- Fga: ISO from ClinVar; ISO from CTD PMID:8097946
- Ccl5: ISO PMID:15882261
- Sod2: ISO from CTD PMID:19917352
- G6pdx: treatment, ISO PMID:22549094
- Mxi1: ISO from CTD PMID:23316056
- Ctsd: ISO from CTD PMID:15213268
- Ins2: EXP from CTD PMID:29211853
- Nr4a1: ISO from CTD PMID:24722447
- Tgfbr1 (transforming growth factor, beta receptor I): ISO PMID:18198643
- Agt: ISO from CTD PMID:12414515
- Cnnm2: ISO from CTD PMID:23027747
- Rgn: ISO from CTD PMID:18805471
- Nek8: ISO from CTD PMID:18199800
- Adrb2: ISO PMID:20349426
- Wnt4: ISO from CTD PMID:11832423
- Cyp3a13: ISO from CTD PMID:18408564
- Ttc21b: ISO from CTD PMID:21258341
- Smarcal1: ISO from ClinVar PMID:25741868
- Tnf: ISO PMID:14613268
- Wnk1: ISO from CTD PMID:21865292
- Tgfb1 (transforming growth factor, beta 1): ISO from CTD PMID:11682445
- Anxa1: ISO from CTD PMID:20484890
- Col4a1 (collagen, type IV, alpha 1): IAGP from MouseDO
- Cyp2c29: ISO from CTD PMID:18769365
- Nos2: ISO from CTD PMID:18441258
- Bicc1: ISO from ClinVar PMID:25741868
- Tff3: ISO from CTD PMID:24863737
- Rrm2b: ISO from CTD PMID:19138848
- Haao: ISO from ClinVar PMID:25741868
- Coq8b: ISO from ClinVar PMID:25741868
- Nlrp3: ISO from ClinVar PMID:11687797
- Slc47a1: ISO from CTD PMID:24001450
- Ackr3: ISO from CTD PMID:22880115
- Rbp4: ISO from CTD PMID:22061828
- Tgfbi: ISO PMID:16308546
- Lrp2: ISO from CTD PMID:17632512
- Srebf1: ISO PMID:15944339
- Ager: IMP PMID:21412218
- Il33: ISO from CTD PMID:21949094
- Abcb1a: EXP from CTD PMID:24502637
- Pcsk5: ISO from CTD PMID:18519639
- Smpd1: ISO from CTD PMID:26980705
- Alb: ISO from CTD PMID:16316336
- Tfap2a: ISO from CTD PMID:19685247
- Lepr: ISO from CTD PMID:20567778
- Mt4: ISO from CTD PMID:19921116
- Wt1: ISO from ClinVar PMID:1302008
- Col4a5 (collagen, type IV, alpha 5): ISO from ClinVar PMID:10561141
- Tert: ISO from CTD PMID:16968891
- Slc12a3: ISO from CTD PMID:21865292
- Relb (Relb proto-oncogene, NFKB subunit): ISO PMID:22017545
- Casp9: ISO PMID:29257007
- Trpc6: ISO from ClinVar PMID:25741868 | treatment, ISO PMID:23535151
- Bmp7: ISO PMID:16549155
- Inf2: ISO from ClinVar PMID:20023659
- Nphp1: ISO from ClinVar PMID:25741868
- Vim: ISO from CTD PMID:31697999
- B2m: ISO from CTD PMID:17303580
- Cfi: ISO from ClinVar PMID:25741868
- Tapt1: ISO from ClinVar PMID:25741868
- Cst3: ISO from CTD PMID:22525860 | onset, ISO PMID:19291539
- Clu: ISO from CTD PMID:21258088
- Hoxd11: ISO from CTD PMID:7596412
- Ppp3ca: ISO PMID:27009276
- Mir21a: ISO from CTD PMID:23469132
- Sparc: ISO from CTD PMID:12660331
- Tnfrsf1a: ISO PMID:14613268
- Mif: ISO PMID:9158105
- Mir192: ISO from CTD PMID:24880025
- Ly6g: EXP from CTD PMID:19913069
- Cybb: ISO from CTD PMID:20116427
- Gstp1 (glutathione S-transferase, pi 1): ISO from CTD PMID:12868187
- Edn1: ISO from CTD PMID:10399635
- Ren1: ISO from ClinVar; ISO from CTD PMID:12414515
- Nfe2l2: ISO from CTD PMID:20605904
- Ankrd11: ISO from ClinVar PMID:25741868
- Rasal1: ISO from CTD PMID:23665422
- Alad: ISO from CTD PMID:23792432
- Tmco1: ISO from ClinVar PMID:20018682
- Nsd2: ISO from ClinVar PMID:23823660
- Miox: ISO from CTD PMID:35100813
- Mir30e: ISO from CTD PMID:31697999
- Srebf2: ISO PMID:15944339
- Lamb2 (laminin, beta 2): ISO from ClinVar PMID:20556798
- Mapk1: ISO PMID:15213271
- Umod: IAGP from MouseDO; ISO from CTD PMID:19430482; ISO from ClinVar PMID:25741868
- Cfh: ISO from ClinVar PMID:11158219
- Epo: ISO from CTD PMID:20606417
- Axl: ISO PMID:15619028
- Ramp2: ISO PMID:10733909
- Col4a4: ISO from ClinVar PMID:12028435
- Gatm: ISO PMID:14254587; ISO from CTD PMID:22061828
- Nfatc1: treatment, ISO PMID:23535151
- Nqo1 (NAD(P)H dehydrogenase, quinone 1): ISO from CTD PMID:21613233
- Il17a: ISO from CTD PMID:37815028
- Casp8: ISO PMID:29257007
- Kl: ISO from CTD PMID:23665422
- Slc22a2: ISO from CTD PMID:22525860
- Npr1: ISO from CTD PMID:20881240
- Nphp4: ISO from ClinVar PMID:12205563
- Ptgs2: ISO from CTD PMID:19643929
- Pomc: ISO from CTD PMID:6143199
- Dgke: ISO from ClinVar PMID:25741868
- Ldlr: IEP PMID:21795641; ISO from ClinVar PMID:10978268
- Mlxipl: ISO PMID:28851937
- Hnf1a: ISO PMID:18443232
- Pycard: ISO from CTD PMID:22647887
- Parp1: ISO from CTD PMID:20561897
- Xylt1: ISO PMID:18095597
- Myo1e: ISO from ClinVar PMID:21756023
- Cfb: ISO from ClinVar PMID:19696172
- Nphs2: ISO from ClinVar PMID:15954915
- Ppara: ISO from CTD PMID:16316343
- Rpgrip1l: ISO from CTD PMID:17558407; ISO from ClinVar PMID:18414213
- Lipc: resistance, ISO PMID:16928730 | susceptibility, ISO PMID:15983323
- Fas (Fas cell surface death receptor): ISO from CTD PMID:38555047
- Ace: ISO from ClinVar PMID:22095942; ISO from CTD PMID:8642790
- Acta2: ISO from CTD PMID:19913069
- Mmp9: ISO PMID:17392157
- Cep290: ISO from ClinVar PMID:17564967; ISO PMID:29146704
- Fgf2: ISO from CTD PMID:8995747
- Arid1b: ISO PMID:14633620
- Mthfr: ISO from CTD PMID:18551038
- Calb1: ISO from CTD PMID:21258088
- Vps33b: ISO PMID:15052268
- Spp1: ISO from CTD PMID:27026710
- Hnf1b: ISO PMID:16971658; ISO PMID:17971380
- Mpo (myeloperoxidase): ISO from CTD PMID:19913069
- Glis2: ISO from CTD PMID:17618285
- Apc: ISO from CTD PMID:35362542
- Mir29a: ISO from CTD PMID:30642005
- Cfhr1: ISO from ClinVar PMID:25741868
- Gas6: ISO PMID:15619028
- Sdccag8: ISO from ClinVar PMID:25741868
- Abcc3: severity, ISO PMID:17855625
- Casp1: ISO from CTD PMID:22647887
- Actn4: ISO from ClinVar PMID:25741868
- Alox5ap: ISO PMID:19288030
- Ctf1: ISO from CTD PMID:23335628
- Hoxa11: ISO from CTD PMID:7596412
- Ift122: ISO from CTD PMID:20493458
- Cd59b: ISO from CTD PMID:31618666
- Slc7a9: ISO from CTD PMID:21572414
- Plce1: ISO from ClinVar PMID:20591883
- Gata3: ISO from ClinVar PMID:11389161
- Fabp4: ISO from CTD PMID:30215792
- F7: ISO PMID:15608477
- Casp3: ISO PMID:29257007
- Il1rn: ISO from CTD PMID:9370186
- Cd46: IEP PMID:17594162; ISO from ClinVar PMID:15661753
- Ctla4: susceptibility, ISO PMID:22700162
- Lcn2 (lipocalin 2): ISO from CTD PMID:19349640 | disease progression, ISO PMID:23547217
- Adnp: ISO from ClinVar PMID:24531329
- Cdh1: ISO from CTD PMID:31697999
- Csf3: ISO from CTD PMID:19429242
- Six2: ISO from CTD PMID:18570229
- Cftr: ISO from ClinVar PMID:25741868
- Ebf3: ISO from ClinVar PMID:28017373
- Gp1ba: ISO from ClinVar PMID:18065693
- Myh9: ISO from ClinVar PMID:24033266
- Cygb: ISO PMID:14647402
- Tmem67: ISO from ClinVar PMID:17160906
- Mir191: ISO from CTD PMID:31775542
- Tgfbr2: ISO PMID:16980036
- Adra1b: ISO from CTD PMID:18257748
- Igf1: ISO from CTD PMID:8825380
- Thg1l: ISO from CTD PMID:21784897
- C3: ISO from ClinVar PMID:25741868

Genes annotated directly: ISO from ClinVar (4):
Exoc3l2, Puf60, Rmnd1, Sin3a

Disease: kidney disease
A urinary system disease that is located in the kidney.
Identifier: DOID:557
Synonyms: impaired renal function disease; kidney diseases; KIDNEY DISORDER; KIDNEY DYSFUNCTION; nephropathy; renal disease
Parent terms: is a urinary system disease
Child terms with annotated genes: renal fibrosis (177); autosomal dominant tubulointerstitial kidney disease (11); glycogen storage disease X (1); obstructive nephropathy (3); brain malformation renal syndrome (1); renal hypoplasia (38); congenital anomalies of the kidney and urinary tract (52); multinucleated neurons, anhydramnios, renal dysplasia, cerebellar hypoplasia and hydranencephaly (1); kidney cortex disease (1); hypophosphatemic nephrolithiasis/osteoporosis (3); immunoglobulin light chain amyloidosis (4); autoimmune interstitial lung, joint, and kidney disease (2); neurodevelopmental disorder with microcephaly, cataracts, and renal abnormalities (1); Joubert syndrome 5 (1); Joubert syndrome 6 (2); Joubert syndrome 9 (4); renal hypertension (90); kidney failure (608); nephritis (421); hydronephrosis (102); Hantavirus hemorrhagic fever with renal syndrome (10); nephrosclerosis (22); granulomatosis with polyangiitis (10); nephrogenic diabetes insipidus (14); secondary hyperparathyroidism of renal origin (1); nephrocalcinosis (41); renal osteodystrophy (2); renal agenesis (29); renal artery disease (5); pyelitis (23); renal artery obstruction (3); cystic kidney disease (243); anuria (6); renal tubular transport disease (101); proteinuria (339); nephrolithiasis (60); Glomerular Diseases (375); Bifid Nose with or without Anorectal and Renal Anomalies (1); NEUROOCULORENAL SYNDROME (1); Diabetic Nephropathies (290); Kidney Neoplasms (6512); NEURODEVELOPMENTAL-CRANIOFACIAL SYNDROME WITH VARIABLE RENAL AND CARDIAC ABNORMALITIES (2); BILIARY, RENAL, NEUROLOGIC, AND SKELETAL SYNDROME (1); Radiation Nephropathy (3); Epidermolysis Bullosa Simplex 7, with Nephropathy and Deafness (1); Hyperoxaluria (21); Complement Factor H Deficiency (1); Renal Ischemia (3); Webb-Dattani Syndrome (1); Renal Tubular Dysgenesis (4); nephrotoxicity (22); Lymphedema-Distichiasis Syndrome with Renal Disease and Diabetes Mellitus (1); 46,XX Sex Reversal with Dysgenesis of Kidneys, Adrenals, and Lungs (1); Lipoprotein Glomerulopathy (1); AIDS-Associated Nephropathy (8); Zellweger syndrome (31); diabetes insipidus (44); renal tuberculosis (1); Goodpasture syndrome (52)
